# GO0019217 regulation of fatty acid metabolic process

Organism: Mus musculus
Source: miEAA, miRWalk GO mature

microRNAs (12):
- mmu-let-7b-5p
- mmu-miR-103-3p
- mmu-miR-107-3p
- mmu-miR-17-5p
- mmu-miR-181a-5p
- mmu-miR-19b-3p
- mmu-miR-24-3p
- mmu-miR-297a-5p
- mmu-miR-301b-3p
- mmu-miR-340-5p
- mmu-miR-34b-5p
- mmu-miR-362-5p
